Gene set: Plasmin Role in Glomerulonephritis
Species: Homo sapiens
Database: Enrichr library Elsevier Pathway Collection
Set type: genes taking part in a curated pathway
Resource: http://www.transgene.ru/disease-pathways/

Genes (50):
- AKT1 (AKT serine/threonine kinase 1)
- ANXA2 (annexin A2)
- ATF2 (activating transcription factor 2)
- BCAR1 (BCAR1 scaffold protein, Cas family member)
- CCL2 (C-C motif chemokine ligand 2)
- CCL20 (C-C motif chemokine ligand 20)
- CDC42 (cell division cycle 42)
- F10 (coagulation factor X)
- F11 (coagulation factor XI)
- F12 (coagulation factor XII)
- F13A1 (coagulation factor XIII A chain)
- F2 (coagulation factor II, thrombin)
- F2R (coagulation factor II thrombin receptor)
- F5 (coagulation factor V)
- F8 (coagulation factor VIII)
- F9 (coagulation factor IX)
- FOS (Fos proto-oncogene, AP-1 transcription factor subunit)
- GNA12 (G protein subunit alpha 12)
- GNA13 (G protein subunit alpha 13)
- GNA15 (G protein subunit alpha 15)
- GNAQ (G protein subunit alpha q)
- IKBKB (inhibitor of nuclear factor kappa B kinase subunit beta)
- IL1A (interleukin 1 alpha)
- IL1B (interleukin 1 beta)
- JUN (Jun proto-oncogene, AP-1 transcription factor subunit)
- KLKB1 (kallikrein B1)
- KNG1 (kininogen 1)
- MAP2K1 (mitogen-activated protein kinase kinase 1)
- MAP2K2 (mitogen-activated protein kinase kinase 2)
- MAP2K3 (mitogen-activated protein kinase kinase 3)
- MAP2K4 (mitogen-activated protein kinase kinase 4)
- MAP2K6 (mitogen-activated protein kinase kinase 6)
- MAP2K7 (mitogen-activated protein kinase kinase 7)
- MAP3K1 (mitogen-activated protein kinase kinase kinase 1)
- MAP3K11 (mitogen-activated protein kinase kinase kinase 11)
- MAPK1 (mitogen-activated protein kinase 1)
- MAPK3 (mitogen-activated protein kinase 3)
- NFKBIA (NFKB inhibitor alpha)
- PDPK1 (3-phosphoinositide dependent protein kinase 1)
- PLAT (plasminogen activator, tissue type)
- PLG (plasminogen)
- PRKCE (protein kinase C epsilon)
- PXN (paxillin)
- RAC1 (Rac family small GTPase 1)
- RAF1 (Raf-1 proto-oncogene, serine/threonine kinase)
- RASGRF1 (Ras protein specific guanine nucleotide releasing factor 1)
- RASGRP1 (RAS guanyl releasing protein 1)
- RHOA (ras homolog family member A)
- SRC (SRC proto-oncogene, non-receptor tyrosine kinase)
- TNF (tumor necrosis factor)
